GO term: Rab-protein geranylgeranyltransferase complex
Species: Drosophila melanogaster
Database: Gene Ontology annotations
Description: An protein-containing complex which catalyzes of the transfer of a geranyl-geranyl group from geranylgeranyl pyrophosphate to a Rab protein. In mammals it is composed of an alpha and a beta subunit, and associates with an accessory protein Rep (Rab escort protein).
Identifier: GO:0005968
Synonyms: GGTase-II complex; Rab geranylgeranyltransferase complex; RabGGTase complex
Parent terms: is a transferase complex; part of cytoplasm
Aspect: cellular component
Evidence codes: IBA biological aspect of ancestor; IDA direct assay; IEA electronic annotation

Genes annotated directly (4):
- temp (tempura): part of, IDA PMID:24492843
- RabGGTa (Rab geranylgeranyltransferase subunit alpha): part of, IDA PMID:24492843; IBA
- RabGGTb (Rab geranylgeranyltransferase subunit beta): part of, IDA PMID:24492843; IBA; IEA
- Rep (Rab escort protein): part of, IDA PMID:24492843; IEA; IBA
